Organism: Mus musculus
Source: Alliance of Genome Resources curated wild-type expression
Aspect: anatomical structure

Genes expressed here (4):
- Epb41l1 (erythrocyte membrane protein band 4.1 like 1): (TS23, RNA in situ) PMID:21267068
- Entpd3 (ectonucleoside triphosphate diphosphohydrolase 3): (TS23, RNA in situ) PMID:21267068
- Dpyd (dihydropyrimidine dehydrogenase): (TS23, RNA in situ) PMID:21267068
- Melk (maternal embryonic leucine zipper kinase): (TS23, RNA in situ) PMID:21267068

Structure: esophagus lumen
Identifier: EMAPA:18380
Parent terms: part of esophagus
